Disease: protein S deficiency
Species: Rattus norvegicus
Database: Alliance of Genome Resources disease annotations
Description: A thrombophilia that is characterized by increased risk of developing abnormal blood clots.
Identifier: DOID:2451
Synonyms: hereditary thrombophilia due to protein S deficiency; protein S deficiencies; protein S deficiency disease
Parent terms: is a thrombophilia; is a blood protein disease
Child terms with annotated genes: autosomal dominant thrombophilia due to protein S deficiency (1); autosomal recessive thrombophilia due to protein S deficiency (1)
Evidence codes: IEA electronic annotation

Associated genes (2):
- Pros1 (protein S): implicated via orthology, IEA based on PROS1 (Hsa)
- Tfpi (tissue factor pathway inhibitor): implicated via orthology, IEA based on TFPI (Hsa)
